Set: CKB
Species: Homo sapiens
Database: Harmonizome dataset Pathway Commons Protein-Protein Interactions
Description: creatine kinase, brain. The protein encoded by this gene is a cytoplasmic enzyme involved in energy homeostasis. The encoded protein reversibly catalyzes the transfer of phosphate between ATP and various phosphogens such as creatine phosphate. It acts as a homodimer in brain as well as in other tissues, and as a heterodimer with a similar muscle isozyme in heart. The encoded protein is a member of the ATP:guanido phosphotransferase protein family. A pseudogene of this gene has been characterized. [provided by RefSeq, Jul 2008] (NCBI Entrez Gene Database, 1152)
Link: http://www.ncbi.nlm.nih.gov/gene/1152
Set type: interacting protein
Association: protein-protein associations from low-throughput or high-throughput protein-protein interaction data
Measurement: association by data aggregation

Genes (1066):
AAK1, AAMP, ABCC3, ABHD16A, ACACA, ACAT1, ACD, ACER3, ACO2, ACTA1, ACTA2, ACTB, ACTBL2, ACTC1, ACTG1, ACTG2, ACTN1, ACTN4, ADAR, ADSL, AFG3L2, AGL, AGO1, AGO2, AGO3,
AGR2, AHCY, AHSA1, AIFM1, AKT1, ALB, ALDH1B1, ALDH3A2, ALDH7A1, ALDOA, ALYREF, AMPD1, ANGPT2, ANK2, ANKAR, ANKFY1, ANXA1, ANXA2, ANXA6, APOBEC3B, APRT, ARAF, ARF1, ARF3, ARG1,
ASB12, ASB16, ASB9, ASPH, ASS1, ATG16L1, ATG3, ATG4A, ATG4B, ATG7, ATP1A1, ATP1A2, ATP5F1A, ATP5F1B, ATP6V1G2, ATXN2L, AZGP1, BAG4, BASP1, BCAS2, BCKDHA, BCL2L2-PABPN1, BEND5, BOLA2, BPNT1,
BRIX1, BUB3, C18orf32, C1QBP, C8orf33, CAB39, CAB39L, CACYBP, CAD, CALB1, CALCOCO2, CALM1, CALML3, CALR, CALU, CANX, CAPN5, CAPZB, CARM1, CBR1, CBR3, CBS, CBX3, CCT2, CCT3,
CCT4, CCT5, CCT6A, CCT7, CCT8, CDC5L, CDIPT, CDK2, CDSN, CEP290, CFL1, CHD4, CHTOP, CIZ1, CKAP4, CKM, CKMT1A, CLIC1, CLINT1, CLTC, CLTCL1, CNDP2, CNN3, CNOT1, CNOT10,
CNOT11, CNOT12, CNOT2, CNOT3, CNOT6L, CNOT7, CNOT8, CNOT9, CNTNAP2, COA6, COPA, COPB1, COXFA4, CPLX1, CPSF1, CPSF6, CRISPLD2, CSE1L, CSNK2A1, CSNK2A2, CSTA, CSTB, CSTF1, CTPS1, CTSA,
CTSB, CTSG, CUL1, CUL3, CUTA, CYP2C8, DAP3, DARS1, DAZAP1, DCD, DDAH1, DDB1, DDX1, DDX17, DDX20, DDX21, DDX24, DDX27, DDX3X, DDX47, DDX5, DDX6, DEFA1, DEFA3, DEFA4,
DENND3, DES, DFFA, DGAT2L7P, DHX15, DHX30, DHX36, DHX57, DHX8, DHX9, DKC1, DLAT, DLD, DLST, DMBT1, DNAAF4, DNAJA1, DNAJC10, DNAJC7, DNM1, DOCK7, DOK1, DOK7, DPF2, DPYSL2,
DRC4, DSG1, DSG4, DSP, DTD1, DUT, DYNC1H1, DYNC1LI1, DYNC2H1, DYNLL1, EBNA1BP2, ECH1, EEF1A1, EEF1A1P5, EEF1A2, EEF1B2, EEF1D, EEF1G, EEF2, EFTUD2, EIF2A, EIF2AK2, EIF4A1, EIF5A, EIF5A2,
EIF5AL1, EIF5B, EIF6, ELANE, ELAVL1, ELL, ELP6, EMD, ENO1, ENO2, ENO3, EPRS1, ERC2, ERH, ERP44, EWSR1, EXOC1, EXOC3, EXOC4, EXOSC1, EXOSC10, EXOSC2, EXOSC3, EXOSC4, EXOSC9,
F8, FABP4, FAR1, FASN, FAU, FBL, FBXO2, FBXO32, FCGBP, FH, FLCN, FLG2, FLNA, FLNB, FLNC, FNIP1, FOXK1, FOXK2, FSCN1, FTO, FTSJ3, FUS, FYCO1, G3BP1, G3BP2,
G6PD, GABARAP, GABARAPL2, GANAB, GAPDH, GAR1, GARS1, GART, GDI1, GDI2, GEMIN2, GEMIN4, GFAP, GFM1, GLA, GM2A, GMDS, GMPPA, GMPS, GNAI1, GNB1, GNB2, GNB3, GNB4, GNL3,
GPC4, GPC6, GPI, GRB10, GRB2, GRPEL1, GRSF1, GRWD1, GSTM1, GSTP1, GTF2I, GTF3C3, GTPBP4, GUCY2F, GUK1, H1-0, H1-1, H1-10, H1-2, H1-4, H1-6, H2AC12, H2AC13, H2AC14, H2AC19,
H2AC20, H2AC25, H2AC4, H2AC6, H2AC7, H2AJ, H2AZ2, H2BC11, H2BC12, H2BC12L, H2BC13, H2BC14, H2BC15, H2BC17, H2BC18, H2BC21, H2BC26, H2BC3, H2BC5, H2BC7, H2BC9, H3-3A, H3-4, H3C15, H3C2,
H4C6, HACD3, HADHA, HADHB, HAT1, HBA2, HDAC5, HIRIP3, HLA-B, HMGB2, HNRNPA0, HNRNPA1, HNRNPA2B1, HNRNPA3, HNRNPAB, HNRNPC, HNRNPCL1, HNRNPD, HNRNPDL, HNRNPF, HNRNPH1, HNRNPH2, HNRNPH3, HNRNPK, HNRNPL,
HNRNPM, HNRNPR, HNRNPU, HNRNPUL1, HNRNPUL2, HP1BP3, HPRT1, HRNR, HSD17B10, HSD17B3, HSD17B4, HSDL2, HSP90AA1, HSP90AA2P, HSP90AB1, HSP90AB2P, HSP90B1, HSPA1B, HSPA1L, HSPA4, HSPA4L, HSPA5, HSPA6, HSPA7, HSPA8,
HSPA9, HSPB1, HSPD1, HSPE1, HSPH1, HYOU1, IARS1, IFT54, IGF2BP1, IGF2BP2, IGF2BP3, IGHA1, IGHG1, IGHG2, IGKC, IGLC1, IGLC2, IGLC6, IL20RA, ILF2, ILF3, ILK, IMPDH2, IPO5, IQCB1,
IQGAP1, IQGAP2, IQGAP3, IQSEC1, IRGQ, IRS4, ISOC1, ITGA11, JUP, KARS1, KBTBD6, KCNH2, KEAP1, KHDRBS1, KHSRP, KIF5B, KLHL12, KPNA2, KPNA3, KPNA4, KPNB1, KRT1, KRT10, KRT13, KRT14,
KRT16, KRT2, KRT24, KRT27, KRT3, KRT31, KRT33B, KRT34, KRT35, KRT4, KRT5, KRT6A, KRT6B, KRT6C, KRT71, KRT75, KRT76, KRT77, KRT78, KRT80, KRT81, KRT82, KRT85, KRT9, KYAT3,
LANCL1, LARP1, LDHA, LDHAL6A, LDHB, LGALS3BP, LGALS4, LGALS7B, LGMN, LIN7A, LLGL1, LOX, LPCAT2, LRRC15, LRRC47, LSM2, LSM4, LSM6, LTF, LTN1, LTV1, LUC7L2, LYAR, LYZ, MAG,
MAP1A, MAP1B, MAP1LC3A, MAP1S, MAP2K6, MAP4, MAP7D1, MAPK13, MAPRE1, MAPRE2, MARCKS, MARS1, MAT2A, MATR3, MCCC1, MCCC2, MCM3, MDH1, MDH2, MEPCE, MIF, MLH1, MOV10, MPO, MPP2,
MRPL16, MRPS11, MRPS14, MRPS22, MSH6, MSR1, MTAP, MTHFD1, MTHFD1L, MTPN, MTREX, MUC2, MYBBP1A, MYCBP2, MYH10, MYH14, MYH2, MYH4, MYH9, MYL6, MYO1B, MYO1C, NAA38, NANS, NAP1L1,
NAP1L4, NASP, NBR1, NCBP1, NCF4, NCOA5, NCOA7, NDFIP2, NDRG1, NDUFS8, NEDD4, NEFH, NEFM, NEK1, NEK9, NFKB1, NHERF1, NHS, NIP7, NIPSNAP1, NIPSNAP2, NISCH, NKRF, NME1, NOC3L,
NOM1, NONO, NOP2, NPEPPS, NPM1, NSMAF, NT5C3B, NUCLEOLIN, NUDC, NUDT1, NUDT16L1, NUDT21, NUDT3, NUP188, NUP210, NUP214, NUP88, NXF1, OAT, OXCT1, P4HB, PABPC1, PABPC4, PABPN1, PACS1,
PAFAH1B1, PAICS, PAIP2, PAK2, PARP1, PARP12, PARVA, PCBD1, PCBP1, PCBP2, PCBP3, PCCA, PCCB, PCMT1, PCNA, PCP4, PCP4L1, PDCD6, PDCD6IP, PDHB, PDIA3, PDIA6, PDXK, PEA15, PEBP1,
PEF1, PFAS, PFDN2, PFN1, PFN2, PGAM1, PGAM2, PGAM4, PGD, PGK1, PHB1, PHB2, PHGDH, PIK3CA, PIK3CB, PIK3R1, PIK3R2, PIK3R3, PIP, PKLR, PKM, PKP1, PLA2G4A, PLOD1, PLOD3,
PLPP2, PLRG1, PLS3, PMS2, POFUT2, POLR1A, POLR2E, POT1, POTEE, POTEF, PPA1, PPIA, PPIH, PPP1CA, PPP1CB, PPP1CC, PPP2CA, PPP2R1A, PPP2R2B, PPP3CB, PPP3R1, PRDX1, PRDX2, PRDX3, PRDX4,
PRDX6, PRH2, PRKAA1, PRKAG1, PRKAR2A, PRKCI, PRKCZ, PRKD1, PRKDC, PRMT1, PRPF19, PRPF3, PRPF31, PRPF38B, PRPF39, PRPF4, PRPF6, PRPH, PRTN3, PSMA1, PSMA2, PSMA3, PSMA4, PSMA5, PSMA6,
PSMA7, PSMB1, PSMB2, PSMB3, PSMB5, PSMB6, PSMB7, PSMC4, PSMD11, PSME3, PSPC1, PTBP1, PTGDS, PTMA, PTP4A2, PTPN11, PTPRH, PUF60, PURA, PWP1, PYCR2, PYGL, QDPR, RAB11FIP5, RAB14,
RAB1A, RAB35, RAB3C, RAB3GAP2, RACK1, RAD23B, RAD52, RAE1, RAN, RANBP2, RANBP6, RAPGEFL1, RASSF1, RASSF5, RBBP4, RBBP6, RBM12B, RBM14, RBM15, RBM15B, RBM22, RBM28, RBM3, RBM34, RBM39,
RBM4B, RBMX, RBMXL2, RC3H1, RC3H2, RCBTB1, RCC2, RCN2, RFC1, RFC2, RFC4, RFC5, RNF40, RNH1, RNMT, RNPS1, RO60, RPA3, RPF2, RPL10, RPL10A, RPL10L, RPL11, RPL12, RPL13,
RPL13A, RPL13AP3, RPL14, RPL15, RPL17, RPL18, RPL18A, RPL19, RPL21, RPL22, RPL23, RPL23A, RPL24, RPL26, RPL26L1, RPL27, RPL27A, RPL28, RPL3, RPL30, RPL31, RPL32, RPL34, RPL35, RPL35A,
RPL36, RPL36A, RPL36AL, RPL37A, RPL38, RPL4, RPL5, RPL6, RPL7, RPL7A, RPL7L1, RPL8, RPLP0, RPLP0P6, RPLP1, RPLP2, RPS10, RPS11, RPS12, RPS13, RPS14, RPS15A, RPS16, RPS17, RPS18,
RPS19, RPS2, RPS20, RPS23, RPS24, RPS25, RPS26, RPS3, RPS3A, RPS4X, RPS5, RPS6, RPS7, RPS8, RPS9, RPSA, RPTN, RRAGB, RRBP1, RRP1, RRS1, RSL1D1, RTCB, RTRAF, RUVBL1,
RUVBL2, S100A8, S100A9, SAFB, SAFB2, SAMHD1, SCLY, SDHA, SDHB, SEC13, SEC16A, SEC23A, SEC23B, SEC24A, SEC24B, SEC24C, SEC61A1, SELENBP1, SERBP1, SERP2, SERPINB3, SERPINF1, SERPINH1, SET, SF3A1,
SF3B1, SF3B3, SF3B4, SFPQ, SGPL1, SH3BGRL2, SIRT7, SKP1, SLC1A5, SLC25A13, SLC25A23, SLC25A3, SLC25A5, SLC25A6, SLC5A3, SLK, SMARCA4, SMARCB1, SMARCC1, SMARCC2, SMC1A, SMN2, SNRNP200, SNRNP27, SNRNP70,
SNRPA, SNRPB, SNRPC, SNRPD1, SNRPD2, SNRPD3, SNRPE, SNRPF, SNRPG, SPATA24, SPRR2A, SPRR2B, SPRR2D, SPRR2E, SPRR2G, SPTAN1, SPTBN1, SQOR, SQSTM1, SRP9, SRPX, SRRM2, SRRT, SRSF1, SRSF10,
SRSF11, SRSF2, SRSF3, SRSF4, SRSF5, SRSF6, SRSF7, SRSF9, SSB, SSBP1, SSR4, STAP2, STAT1, STAT2, STAU1, STBD1, STIP1, STK3, STK4, STOML2, STRAP, STRBP, STXBP1, SUMO2, SVOPL,
SYN2, SYNCRIP, TAB1, TAF15, TAGLN, TAGLN2, TARDBP, TBC1D15, TBC1D2B, TBCB, TCP1, TECR, TEFM, TERF1, TEX10, TFG, TGM1, TGM2, TGM3, THBS1, THOC6, TIA1, TIAL1, TIMM50, TINF2,
TMC1, TMEM160, TMPO, TMSB4X, TNRC6B, TOP1, TPI1, TPR, TPRG1L, TRA2A, TRAP1, TRIM21, TRIM23, TRIM28, TRIM41, TRIM45, TSLIG3A, TSR1, TSR2, TTBK2, TUBA1A, TUBA1B, TUBA1C, TUBA3C, TUBA4A,
TUBA4B, TUBB, TUBB1, TUBB2A, TUBB2B, TUBB3, TUBB4B, TUBB6, TUBB8, TUFM, TUT1, TUT4, TWF2, TXN, TXN2, U2AF1, U2AF2, U2SURP, UBA1, UBA5, UBA52, UBC, UBE2K, UBE2L3, UBE2V1,
UBE3B, UBFD1, UCHL1, UNC80, UPF1, USP15, USPL1, VAMP2, VAMP8, VIM, VPS51, VSIG8, WBP2, WDFY3, WDR5, WDR6, WDR62, WDR77, XPOT, XRCC5, XRCC6, XRN2, YAE1, YBX1, YBX3,
YLPM1, YTHDC2, YTHDF2, YWHAB, YWHAE, YWHAG, YWHAQ, YWHAZ, ZC3H4, ZC3HAV1L, ZCCHC3, ZCCHC8, ZER1, ZNF326, ZNF510, ZNF638
